microRNA set: Wasl
Species: Mus musculus
Database: miEAA, miRTarBase mature

microRNAs (1):
mmu-miR-30e-5p
